# thrombocytopenia 1

Organism: Homo sapiens
Source: GenCC gene-disease validity submissions

Genes (1):
- WAS (WASP actin nucleation promoting factor): supportive (x-linked, Orphanet) PMID:20301357; strong (x-linked, PanelApp Australia) PMID:20301357 PMID:30969660

Identifier: MONDO:0010743
